MP_ABNORMAL_APICAL_ECTODERMAL_RIDGE_MORPHOLOGY
Mus musculus, MSigDB 2026.2.Mm, Mammalian Phenotype Ontology

any structural anomaly of the multilayered ectodermal region at the tip of a limb bud necessary for the proper development of the underlying mesenchyme

Exact source: MP:0001676

Members (22):
Bmp7 Chuk Dkk1 Dync2i2 En1 Fgfr2 Fuz Gas1 Gli3 Gpr161 Grem1 Hand2 Jag2 Lrp4 Lrp6 Mycn Reck Rspo2 Sfn Sp8 Tbx3 Trp63
